Organism: Saccharomyces cerevisiae S288C
Source: Saccharomyces Genome Database phenotype annotations

Genes whose perturbation gives this phenotype (1):
- MTQ2 (S-adenosylmethionine-dependent methyltransferase): null, classical genetics PMID:16321977

Phenotype: resistance to chemicals: decreased (polymyxin B1)
Parent terms: is a resistance to chemicals: decreased
